PMC12079334-ADVS-12-2501734-s002.pdf-154-ENSG00000006194_ZNF263
Homo sapiens, Harmonizome dataset Rummagene Transcription Factor Associations 2026

Study: PMC12079334
Set type: transcription factor
Association: gene-transcription factor associations from automated text-mining of biomedical literature
Measurement: association by text-mining

Genes (56):
- ADCY9 (adenylate cyclase 9)
- ALG1 (ALG1 chitobiosyldiphosphodolichol beta-mannosyltransferase)
- ANKS3 (ankyrin repeat and sterile alpha motif domain containing 3)
- ATF7IP2 (activating transcription factor 7 interacting protein 2)
- CARHSP1 (calcium regulated heat stable protein 1)
- CDIP1 (cell death inducing p53 target 1)
- CLEC16A (C-type lectin domain containing 16A)
- CORO7 (coronin 7)
- CPPED1 (calcineurin like phosphoesterase domain containing 1)
- CREBBP (CREB binding lysine acetyltransferase)
- DEXI (Dexi homolog)
- DNAJA3 (DnaJ heat shock protein family (Hsp40) member A3)
- DNASE1 (deoxyribonuclease 1)
- EEF2KMT (eukaryotic elongation factor 2 lysine methyltransferase)
- EMP2 (epithelial membrane protein 2)
- ERCC4 (ERCC excision repair 4, endonuclease catalytic subunit)
- GLIS2 (GLIS family zinc finger 2)
- GLYR1 (glyoxylate reductase 1 homolog)
- GSPT1 (G1 to S phase transition 1)
- HAPSTR1 (HUWE1 associated protein modifying stress responses)
- HMOX2 (heme oxygenase 2)
- IFT38 (intraflagellar transport 38)
- LITAF (lipopolysaccharide induced TNF factor)
- METTL22 (methyltransferase 22, Kin17 lysine)
- MGRN1 (mahogunin ring finger 1)
- NAA60 (N-alpha-acetyltransferase 60, NatF catalytic subunit)
- NAGPA (N-acetylglucosamine-1-phosphodiester alpha-N-acetylglucosaminidase)
- NMRAL1 (NmrA like redox sensor 1)
- NPIPB2 (nuclear pore complex interacting protein family member B2)
- NUBP1 (NUBP iron-sulfur cluster assembly factor 1, cytosolic)
- NUDT16L1 (nudix hydrolase 16 like 1)
- PAM16 (presequence translocase associated motor 16)
- PMM2 (phosphomannomutase 2)
- PPL (periplakin)
- RMI2 (RecQ mediated genome instability 2)
- ROGDI (rogdi atypical leucine zipper)
- RSL1D1 (ribosomal L1 domain containing 1)
- SLX4 (SLX4 structure-specific endonuclease subunit)
- SNN (stannin)
- SNX29 (sorting nexin 29)
- SOCS1 (suppressor of cytokine signaling 1)
- TFAP4 (transcription factor AP-4)
- TIGD7 (tigger transposable element derived 7)
- TMEM186 (transmembrane protein 186)
- TNFRSF17 (TNF receptor superfamily member 17)
- TRAP1 (TNF receptor associated protein 1)
- TXNDC11 (thioredoxin domain containing 11)
- UBALD1 (UBA like domain containing 1)
- UBN1 (ubinuclein 1)
- USP7 (ubiquitin specific peptidase 7)
- VASN (vasorin)
- ZC3H7A (zinc finger CCCH-type containing 7A)
- ZNF174 (zinc finger protein 174)
- ZNF500 (zinc finger protein 500)
- ZNF75A (zinc finger protein 75A)
- ZSCAN32 (zinc finger and SCAN domain containing 32)
